# NAD-dependent protein demyristoylase activity

Organism: Rattus norvegicus
Source: Gene Ontology annotations
Aspect: molecular function
Evidence codes: IEA electronic annotation; ISO sequence orthology; ISS sequence or structural similarity

Catalysis of the reaction: N6-tetradecanoyl-L-lysyl-[protein] + NAD+ + H2O = tetradecanoyl-ADP-D-ribose + L-lysyl-[protein] + nicotinamide.

Genes annotated directly (2):
- Sirt6 (sirtuin 6): enables, ISO
- Sirt2 (sirtuin 2): enables, ISS; IEA; ISO

Identifier: GO:0140773
Parent terms: is a acyltransferase activity, transferring groups other than amino-acyl groups
